GO term: hydroxytrimethyllysine aldolase activity
Species: Rattus norvegicus
Database: Gene Ontology annotations
Description: Catalysis of the reaction: (3S)-3-hydroxy-N(6),N(6),N(6)-trimethyl-L-lysine = 4-(trimethylamino)butanal + glycine.
Identifier: GO:0120567
Synonyms: HTMLA
Parent terms: is a aldehyde-lyase activity
Aspect: molecular function
Evidence codes: ISO sequence orthology

Genes annotated directly (2):
- Shmt1 (serine hydroxymethyltransferase 1): enables, ISO
- Shmt2 (serine hydroxymethyltransferase 2): enables, ISO
